wda (will decrease acetylation)
Drosophila melanogaster, ChIP-Atlas target genes

Method: ChIP-seq peaks within 1 kb of the transcription start site, averaged over public experiments; at most 1,000 genes are listed

Genes ranked by mean peak score (1000):
ORY, CG6073, CG34130, nemy, sowah, CG4293, Appl, RpL30, CG5674, Myo31DF, CG6094, Abd-B, Tpst, CG46311, dmpd, Vha68-2, CG32196, inc, CG14795, Hacd2, Tpi, CG9902, Gyf, CG17698, prage,
PlexB, CG33217, PhKgamma, Dlg5, CG4970, Atox1, CG18528, MCU, Adar, CG11686, Ace, ND-AGGG, Mpcp2, CG43246, ro, T48, Nipped-A, Mfe2, ppk8, CG17883, mRpL13, CG10602, CG6154, Ald1, CG3009,
l(3)80Fg, Rad23, CG11964, MED4, Top2, CG10026, CG11360, Rab26, Pc, Tlk, Rala, CG40045, ec, eIF4G2, CG33111, twit, osy, sordd1, Tep3, Tep2, frtz, RpS10a, Eaf, UQCR-Q, cnc,
Fis1, Cyp6a16, apolpp, Zyx, CG7692, DEF8, Alg-2, Cdc27, Abl, spirit, CG12065, QIL1, tau, lace, Caf1-180, Dbp80, N, CG3548, ATPsynF, alph, Gnf1, CG31041, d4, CG6479, Ste12DOR,
RNASEK, CG31021, CG2246, TRAM, SCCRO4, Pex23, ND-20, RpL23, CG13531, CG9171, ND-49, Ephrin, ftz-f1, CG40228, vap, CG12698, TfIIEalpha, Lrp4, CycD, CG42662, ptc, CG33502, CG32857, CG32500, Arl4,
CG13912, RhoGEF3, P5cr-2, CG5823, rdgBbeta, CG3626, Lnk, Tsp42Ee, Tsp42Ed, Snp, CG13501, RpS11, Etf-QO, Sfmbt, Kank, CG5439, CG43925, stw, aux, CG31516, Socs36E, CG17681, eIF4B, CG6023, CG11030,
CG30020, mus301, Setx, CG10492, CG42340, CG3918, IntS3, Fer3, Vps11, Tfb5, SelT, CG31917, tkv, l(3)80Fj, dod, CG31816, l(2)gd1, Reps, Yeti, Cpsf160, Asx, CG42354, CG3651, RIOK2, GlnRS,
alpha-Cat, pico, Nubpl, Sirt2, CG4360, CG32547, Spf45, Gprk1, Taf1, Dis3, Rrp5, CG18508, Irk3, Gmap, Pde11, PMCA, Hcf, CG15160, CG12581, CG15279, Nup205, apt, Ziz, Obp28a, Clamp,
Lamp1, Crtc, CG17746, tko, CG31689, Rubicon, Chd3, CG33062, Sans, SCCRO3, trbd, smg, dmt, betaCOP, CG5087, CG17486, rut, galectin, ND-MLRQ, CG33453, Gdh, VhaAC45, Gnptab, CG9776, CG14645,
Rint1, RhoGEF4, CG16964, CG31998, Spf30, IRSp53, CG14143, msk, Uba1, CG8927, Arp3, Tfb1, Sap-r, Ubr1, CG12617, CG6959, unk, Yif1, CG6425, Tim17b, RtGEF, La, CG6254, MFS3, Unc-115a,
CG42788, cmet, cana, sxc, CG46302, CG40439, Set2, CG1998, CG11050, CG3040, Tsp96F, SppL, Rnp4F, Pi3K68D, Mcm3, CG8010, CG10395, CG31637, Pomp, jing, Sar1, mRpS26, CG13698, Lmpt, tzn,
CG3698, DIP-iota, CG34345, mei-41, TH1, CG2924, cindr, mad2, CG10631, jagn, CG13430, BORCS7, zf30C, Shmt, CG9896, CG3726, CG15531, RhoGAP71E, CG7656, CG3679, Men-b, CG6051, Arc2, THADA, Hers,
CG8675, vir, Ice1, CG32647, step, Dap160, pths, CG1416, mthl10, CG6621, csw, CG15739, BORCS5, Idh, Eip75B, wap, Usp2, pre-mod(mdg4)-Y, pre-mod(mdg4)-X, pre-mod(mdg4)-W, pre-mod(mdg4)-V, pre-mod(mdg4)-U, pre-mod(mdg4)-E, pre-mod(mdg4)-C, pre-mod(mdg4)-AE,
pre-mod(mdg4)-AD, pre-mod(mdg4)-AB, cta, Exn, r, Nemp, gem, CG46319, CG4238, RpL22, Zip89B, bdg, ana3, RpL15, CG8839, CG12075, Rab2, Mob4, Crk, CG42810, cos, Dhx15, MED21, fal, GstS1,
CG4174, CG13380, Nuf2, Mur11Da, Rtnl1, Meltrin, Naa40, Kul, CG18731, RpL38, D19B, CG43293, Zip102B, Rnf11, CG32486, PAN3, D19A, CG7386, CaMKII, MFS17, Cpr62Ba, retm, frj, Galphai, Smyd4-3,
Duba, ClpP, CtsL4, CG42832, ssp3, pie, cv-2, Wdfy2, CG10417, l(3)psg2, fl(2)d, CG13339, sturkopf, Herc4, CG43886, CG42445, CG9988, CG10011, grnd, CG10283, CG6282, CG5989, cib, Ranbp16, ctp,
CG1142, CG34250, rl, IntS6, Rtel1, Polr1H, Hsp70Ba, Task6, dikar, Dyrk3, Cadps, CG3107, CG17683, 4E-T, bun, RhoU, Naxe, Remo, Set1, Fign, CG8837, MtnA, CG8500, Teh1, CG14810,
Snx27, CG5877, TER94, SCaMC, Dronc, CG6685, ThrRS, Patsas, CG5646, IP3K1, Fkbp59, RpL21, Slmap, CG8026, CG45085, GluProRS, AP-1sigma, Sfxn1-3, CG42814, CG42813, CG9737, CG32195, Nf-YA, Glyp, CG4259,
Srg3, Bet3, dre4, CG31793, sdt, mthl1, SNRPG, Oatp30B, CG3860, Tie, CG9344, CG15650, CG11353, cno, CG40191, alien, Usp7, Try29F, CG18661, CG42680, Stlk, Not3, Parp1, Klp98A, skd,
snRNP-U1-70K, CG31076, CG31075, lt, CG10433, lva, CG10600, c(3)G, CASK, Acyp2, Ire1, Mrm2, Plp, CG1607, vig, CG15336, CG10959, alt, CG7655, CG41128, nsl1, CG31798, CG17544, beta-PheRS, l(2)09851,
CG43711, Nipped-B, Ggt-1, CG17490, nod, Coq7, gudu, CG5149, RpL5, Prosap, CG11426, raskol, hoip, Pka-C1, Top1, noi, mnb, Vha26, CG6788, goe, NAT1, CG5758, pum, bys, RpS6,
Atxn7, Gycalpha99B, CG7582, nrv2, Ssl1, Chro, car, Grip84, RpS3A, Lac, CG45084, CG14414, BicC, regucalcin, Nrg, CG1492, aqz, Cals, Arf4, Oseg5, c12.2, c12.1, Zip71B, CG13284, Bulli,
CG10147, shg, cpa, trc, UQCR-11, CG32221, tral, CG5455, scramb1, Pp2C1, Cul1, CG12159, Prx2, r2d2, Herp, Actbeta, CG7546, CG13096, nuf, CG11815, acs, yrt, mthl9, Vha68-1, mTor,
Ets97D, EDTP, pho, alpha-Man-IIb, NSD, CG8635, BOD1, abs, CG14641, CG7362, aralar1, Dph2, CG14860, Orc4, CG12849, CG15011, CG1309, CG2604, CG14664, Cyfip, Grip71, Fkbp39, Faf2, tun, CG8249,
Rrp42, Prosbeta1, Ipp, PAN2, AIMP1, CG8173, CG14275, jumu, p23, Sgt1, PIP4K, CG3603, CG17959, CG32409, Usp39, CG7322, LpR2, vsg, SH3PX1, Ppa, Sirt1, DnaJ-H, kek1, nac, Vrp1,
CG11263, Ibf2, Ibf1, CG16736, CG15362, Rim2, Pits, su(w[a]), mei-S332, Eo, CG15715, moody, mRpL47, Kdm3, CG8176, Klp10A, CG13551, ATPsynC, CG5273, PDCD-5, MED10, Hsc20, CG1354, CG12054, ScpX,
CG17597, CG14464, RpL17, CG1789, Myd88, CDK2AP1, Idh3a, CoRest, Mnr, Cka, ScsbetaA, U2af38, Stip1, CG33170, CG33169, Ac76E, sti, baf, NUCB1, Mapmodulin, anne, Cndp2, Zmynd8, Sema2a, DPCoAC,
CG5180, Fcp3C, CG31743, Art4, ecd, DIP-alpha, CG13806, ABCD, Maf1, sona, CG2059, CG1677, Gdap2, CG13813, CG3407, ssh, Nmnat, Scgbeta, CG17202, ppk29, mbc, eEF5, Nup98-96, Reck, Argk2,
TAF1C-like, Ptp99A, MESK2, Svil, mRpS21, Droj2, BckdhB, primo-2, primo-1, RpS15, CG4927, Argp, Lk6, SLIRP2, Mkk4, CG10376, CG10343, da, kibra, Fib, CG3085, nan, CG32700, Smyd4-4, SkpB,
kune, Mgtor, Veneno, CG7963, Sry-delta, mRpS10, CG5577, CG34316, Art3, cyp33, CG34194, CG18135, HisT, CG9932, Creld, SMC1, Hsp68, Syx1A, Pep, CG7707, Afg3l2, mfr, Tsp66E, CG7737, form3,
Proc-R, Pif1, CG31776, AnxB10, Sema2b, CG17528, CG14100, NHP2, gw, Pp2B-14D, CG9992, CG4239, CG3638, caps, ZnT63C, CG14968, fwd, Actn3, wuho, Top3beta, mor, Hel89B, CG6195, CG31220, btsz,
Act42A, srp, CG1965, CG1105, Vha55, Snx3, vlc, CG2519, ACOX1, CG2082, rho-7, CG8298, Sos, Inx2, Cks30A, CG16888, milt, Capr, Atf6, Secp43, ND-B8, Hydr1, CG18659, CG2811, CG11857,
CG6847, Khc-73, Ehbp1, tefu, bs, Taf3, Hsc70-4, Tmf, CG33941, CG14435, viaf, Sin3A, Targ2, Targ1, CG10512, Phb2, CG41378, tay, CG9380, Mtmr6, Aps, CG8861, mld, Rsbp15, CG6040,
CG4860, Agpat1, betaTub60D, Spn, Gip, CG12702, CrebB, CG6638, CG43078, tant, Jon65Ai, VhaPPA1-1, CG3609, CG15390, CG15356, mod, krz, CG5921, Epg5, ERR, Atg18a, Phm, Pask, stx, ras,
dl, BTBD9, Atg8a, oaf, Slh, toc, ND-B14.5B, CG4269, CG10038, ASPP, r-l, dmrt93B, RpS30, Nup44A, ACC, RpS15Aa, CG15747, ATPsynO, CG14411, CG14408, G9a, CG3038, CG12567, CG5056, Zip99C,
CG34133, mthl14, E(bx), PlexA, gnu, Cnx99A, fs(1)N, DAAM, Map205, CG11983, CG10311, Unc-76, Cdk12, CG7878, SLC5A11, CG8419, arr, SAK, CG32017, shot, Tpr2, spas, rempA, promL, Tspo,
Miro, Acsl, Pat1, PAPLA1, Frl, CG13484, capu, PolrMT, Lim1, CG14339, Tmem18, RpS27A, Ip259, DUBAI, Hr39, CG31626, pnt, Pino, yki, Gpat4, caly, PolQ, Lipt1, CG44242, CG42837,
CG41099, eEF1alpha1, CG10347, ATP7, lectin-22C, Su(dx), ari-1, alpha-Man-Ib, Pdhb, CG43229, CG32473, PpV, CG18011, CG16903, l(2)gl, ITP, Acadvl, CG12096, Bap60, mib1, hrm, CG8728, CG30380, CG30379, CG1344,
Bdbt, Cht2, CG8001, WASp, Vm34Ca, Flad2, MTF-1, CG7518, CG44194, CG42694, GrlHz, CG17327, CenG1A, sdk, kek4, Ank, Eogt, mi, RabX1, CG33229, CG2321, CG2006, CG14657, mtd, Idgf4,
pes, CG13917, mthl15, me31B, Nup153, H, CG9784, CG34136, Gem3, CG32061, mRpL1, JMJD7, CG9626, CG8306, CG10738, CG10139, chn, spz, pasi2, Aduk, SkpA, mud, RapGAP1, Cerk, Hsl
